# positive regulation of smooth muscle cell differentiation

Organism: Canis lupus familiaris
Source: Gene Ontology annotations
Aspect: biological process
Evidence codes: IEA electronic annotation

Any process that activates or increases the frequency, rate or extent of smooth muscle cell differentiation.

Genes annotated directly (3):
- NOTCH1 (notch receptor 1): involved in, IEA
- NOTCH2 (notch receptor 2): involved in, IEA
- MYOCD (myocardin): involved in, IEA

Further genes annotated to more specific terms (5):
EFEMP2, ENG, SOD2, GPER1, KIT

Identifier: GO:0051152
Synonyms: up regulation of smooth muscle cell differentiation; up-regulation of smooth muscle cell differentiation; upregulation of smooth muscle cell differentiation
Parent terms: is a positive regulation of muscle cell differentiation; is a regulation of smooth muscle cell differentiation
Regulates: positively regulates smooth muscle cell differentiation
Child terms with annotated genes: positive regulation of vascular associated smooth muscle cell differentiation (5)
